# 11884566-Table5

Organism: Homo sapiens
Source: Harmonizome dataset GeneSigDB Published Gene Signatures
Set type: PubMedID
Association: gene-PubMedID associations by PubMedID of publication reporting gene signature
Measurement: association by data aggregation

Genes (41):
ANGPT2 EDN1 FILIP1L ITGA4 BRAP HTN3 F2R IFITM3 OAS2 TCIM IGFBP5 CCN2 TUBGCP2 PCSK6 MMP2 CCN1 SP110 CTNNB1 ADAMTS9 ATP2B3 APOD THBS1 MGP TGFB3 MX2
ACKR3 IFI6 STATH ARHGDIB LGALS9 ANKRD1 SOCS3 CXCL12 IFIT1 IFI44 FN1 MX1 SERPINE1 EIF2AK2 LY6E GBP1

Study: PMID:11884566
Link: http://genesigdb.org/genesigdb/signaturedetail.jsp?signatureId=11884566-Table5
